# TAB1

Organism: Homo sapiens
Source: miEAA, NPInter mature

microRNAs (6):
hsa-miR-129-5p, hsa-miR-155-3p, hsa-miR-186-3p, hsa-miR-30d-3p, hsa-miR-4644, hsa-miR-488-3p
